# macrophage foam cell

Organism: Homo sapiens
Source: Harmonizome dataset TISSUES Text-mining Tissue Protein Expression Evidence Scores
Set type: tissue
Association: protein-tissue associations from automated text-mining of biomedical literature
Measurement: association by text-mining

Cells in an atheroma derived from macrophages which have engulfed low-density lipoproteins by endocytosis. (BRENDA Tissue and Enzyme Source Ontology, BTO_0005054)

Genes (129):
ABCA1, ABCG1, SCARB1, SCARB2, APOE, CD36, LPA, SOAT1, APOA1, NCEH1, TOR2A, APOBR, PON2, LDLR, LIPE, CMA1, PON1, APOA2, PON3, PPARG, OLR1, CES3, PLIN2, NR1H3, APOO,
APOB, PLTP, ACAT1, SOAT2, ABCG4, ZKSCAN1, LPL, LCAT, ZNF23, LIPA, PLA2G10, GPR78, ABCB4, CETP, ZNF202, UTS2, MSR1, CCL2, STARD3, OSBPL8, PLA2G2A, MSRA, PRSS30P, PPARA, CES1,
CEL, CH25H, SREBF1, TLR4, CYP2S1, KIF20A, CD68, GIP, EXOSC4, AP1G1, PLIN4, LPAR4, CRP, LTB4R, MIR185, PLA2G2D, FABP4, ABCG5, PLIN5, ABCA7, CLPS, GJA4, CTSK, NR1H2, NRG1,
MMP9, SNN, EIF2AK3, SDC4, ITGAD, NPC1, PLA2G1B, ATP8B1, ABCB11, APOM, PLA2G2F, MIR96, PLIN1, KDM6B, APOL1, ATF6, PHLDA1, GNMT, ZFP36, SCARF1, PLA2G2E, MMP2, ADIPOR1, MMP3, SMPD1,
PDP1, CSK, SIRT1, COA8, PPM1D, ALOX15, VCAM1, DECR1, ADM2, VAV1, SDC3, TNFRSF25, CTSS, AKT1, MPO, ELANE, MYD88, IL6, MMP1, SREBF2, UTS2R, PTGS2, NDRG2, ULK1, PTGES,
JUN, SAA1, CXCL8, TGOLN2
